Organism: Homo sapiens
Source: Probes & Drugs

Targets (4):
- OSBP (oxysterol binding protein): biochemical pActivity 6.89
- OSBP2 (oxysterol binding protein 2): biochemical pActivity 6.5
- RORC (RAR related orphan receptor C): biochemical pActivity 7.57
- NR1H3 (nuclear receptor subfamily 1 group H member 3): biochemical pActivity 6.33

Compound: PD053694
